response to oxygen radical (GO:0000305)
Caenorhabditis elegans, WormEnrichr library GO Biological Process 2018

Set type: genes annotated to a Gene Ontology biological process

Genes (9):
eat-3, frh-1, gcs-1, gsr-1, gsto-1, pmk-1, rad-8, sek-1, skn-1
